LIMD2 (Homo sapiens): relations recorded in curated interaction databases

LIMD2 interacts with ANLN (BioGRID) [PMID 31586073]; ATG16L1 (BioGRID) [PMID 30196744]; CHMP4B (BioGRID) [PMID 31586073]; CHMP4C (BioGRID) [PMID 31586073]; CIT (BioGRID) [PMID 31586073]; CUL3 (BioGRID) [PMID 35563538]; ECT2 (BioGRID) [PMID 31586073]; KIF14 (BioGRID) [PMID 31586073]; KIF20A (BioGRID) [PMID 31586073]; PSMA6 (IntAct/BioGRID) [PMID 25416956]; TBX5 (BioGRID) [PMID 35182466]; TES (BioGRID) [PMID 28378594].